Gene set: Bullous pemphigoid
Species: Homo sapiens
Database: Enrichr library Rare Diseases GeneRIF Gene Lists
Set type: genes associated with a disease
Resource: https://www.ncbi.nlm.nih.gov/gene/about-generif

Genes (88):
ITGA6 IL31 CD200 IL33R ITGB3 FCGR2B F3 IL6 TLR9 EVPL CYP2D6 HSP90AA1 CCL11 IRF1 IL1RN ITGB1 MMP9 CXCL10 FCGR3A SDC1 ICAM1 SELE IFNG CCL26 CFL1
IL1A IL18 CXCL8 NR3C1 DST ABCB1 TLR2 IRF2 FOXP3 TNFSF13B IL1B CXCL9 HLA-DQA1 PPL COL17A1 VIM IL17A VCAM1 SELL TNFSF12 RAC1 LAMC1 SELPLG CD46 TGFB1
ITGB4 TLR4 IL10 PLEC ACTN4 HLA-DRB1 ZAP70 CRH EDNRB COL7A1 IL13 HLA-DQB1 CASP1 TMIGD2 CCL17 KRT8 IL4R FCGR2C HSPD1 IL5 A2ML1 FCGR3B DSG3 MT-ATP8 ZNF185
FCGR2A CCL22 IL23A MIF SFN CD22 CCL1 NLRP3 IL4 DSG1 PLG TNF CCL18
